# TANGO2-related metabolic encephalopathy and arrythmias

Organism: Danio rerio
Source: Alliance of Genome Resources disease annotations
Evidence codes: IEA electronic annotation

A syndrome that is characterized by episodic metabolic degeneration affecting skeletal muscle, cardiac muscle, and the nervous system and that has material basis in homozygous or compound heterozygous mutation in the TANGO2 gene on chromosome 22q11.

Associated genes (1):
- tango2 (transport and golgi organization 2 homolog (Drosophila)): implicated via orthology, IEA based on TANGO2 (Hsa), Tango2 (Dme)

Identifier: DOID:0081386
Synonyms: MECRCN; METABOLIC CRISES, RECURRENT, WITH RHABDOMYOLYSIS, CARDIAC ARRHYTHMIAS, AND NEURODEGENERATION; METABOLIC CRISES WITH RHABDOMYOLYSIS, CARDIAC ARRHYTHMIAS, AND NEURODEGENERATION; recurrent metabolic encephalomyopathic crises associated with rhabdomyolysis, cardiac arrhythmias, and neurodegeneration; RECURRENT METABOLIC ENCEPHALOMYOPATHIC CRISES-RHABDOMYOLYSIS-CARDIAC ARRHYTHMIA-INTELLECTUAL DISABILITY SYNDROME; Recurrent Metabolic Encephalomyopathic Crises with Rhabdomyolysis, Cardiac Arrhythmias, and Neurodegeneration
Parent terms: is a autosomal recessive disease; is a syndrome; is a neuroaxonal dystrophy; is a Cardiac Arrhythmias; is a Rhabdomyolysis; is a Metabolic Brain Diseases
